Compounds and their targets, Probes & Drugs
Organism: Homo sapiens

Compound 780A: HCAR2 (agonist; biochemical pActivity 7.4)
GSK256073: HCAR2 (agonist; biochemical pActivity 7.5)
MK 1903: HCAR2 (agonist; biochemical pActivity 7.56; cellular pActivity 7.56)
PMID21185185C21: HCAR2 (agonist; biochemical pActivity 7.92; cellular pActivity 6.67)
PMID22420767C42: HCAR2 (allosteric modulator; biochemical pActivity 5.59)
PMID18752940C9n: HCAR2 (allosteric modulator; biochemical pActivity 6.77; cellular pActivity 6.84)
Pyridazine-4-carboxylic acid: HCAR2 (biochemical pActivity 4.64)
PD180006: HCAR2 (biochemical pActivity 4.72)
PD242562: HCAR2 (biochemical pActivity 4.79; cellular pActivity 5.65)
PD242280: HCAR2 (biochemical pActivity 4.87); POLB (biochemical pActivity 4.0)
PD182493: HCAR2 (biochemical pActivity 5.05)
PD242917: HCAR2 (biochemical pActivity 5.06)
PD182615: HCAR2 (biochemical pActivity 5.08; cellular pActivity 6.27); HCAR3 (cellular pActivity 4.38)
PD241157: HCAR2 (biochemical pActivity 5.12)
PD182389: HCAR2 (biochemical pActivity 5.2)
PD182385: HCAR2 (biochemical pActivity 5.21; cellular pActivity 5.38)
PD202469: HCAR2 (biochemical pActivity 5.28)
PD179980: HCAR2 (biochemical pActivity 5.36)
PD182670: HCAR2 (biochemical pActivity 5.41; cellular pActivity 6.74)
PD182392: HCAR2 (biochemical pActivity 5.44)
PD181934: HCAR2 (biochemical pActivity 5.46)
PD241124: HCAR2 (biochemical pActivity 5.54)
PD243399: HCAR2 (biochemical pActivity 5.6)
compound 2 [PMID: 31932225]: HCAR2 (biochemical pActivity 5.67); GHSR (cellular pActivity 6.02); HCAR1 (agonist; biochemical pActivity 7.13; cellular pActivity 7.13)
PD182658: HCAR2 (biochemical pActivity 5.8)
Isothiazol-4-carbonsaeure: HCAR2 (biochemical pActivity 5.82)
PD218409: HCAR2 (biochemical pActivity 6.07)
PD231052: HCAR2 (biochemical pActivity 6.0; cellular pActivity 7.0)
PD242491: HCAR2 (biochemical pActivity 6.1; cellular pActivity 7.1)
PD179580: HCAR2 (biochemical pActivity 6.23; cellular pActivity 6.11)
PD243002: HCAR2 (biochemical pActivity 6.3)
PD180041: HCAR2 (biochemical pActivity 6.43)
PD242807: HCAR2 (biochemical pActivity 6.44; cellular pActivity 6.96); HCAR3 (cellular pActivity 4.73)
PD179800: HCAR2 (biochemical pActivity 6.85; cellular pActivity 6.3)
PD179817: HCAR2 (biochemical pActivity 7.03; cellular pActivity 6.38)
PMID19524438C6o: HCAR2 (cellular pActivity 5.04); HCAR3 (agonist; biochemical pActivity 8.52; cellular pActivity 8.5)
PD242916: HCAR2 (cellular pActivity 5.26)
GPR109 receptor agonist-2: HCAR2 (cellular pActivity 5.53)
PD179685: HCAR2 (cellular pActivity 5.92)
ETHYL FUMARATE: HCAR2 (cellular pActivity 6.39)
